GO term: carbonate dehydratase activity
Species: Mus musculus
Database: Gene Ontology annotations
Description: Catalysis of the reaction: hydrogencarbonate + H+ = CO2 + H2O.
Identifier: GO:0004089
Synonyms: carbonic anhydrase activity
Parent terms: is a hydro-lyase activity
Aspect: molecular function
Evidence codes: EXP inferred from experiment; IBA biological aspect of ancestor; IDA direct assay; IEA electronic annotation; IMP mutant phenotype; ISO sequence orthology; ISS sequence or structural similarity; NAS non-traceable author statement

Genes annotated directly (12):
- Ca10 (carbonic anhydrase 10): enables, IEA
- Ca12 (carbonic anhydrase 12): enables, IDA PMID:14660577; IEA; ISS; IBA; 1 more
- Ca13 (carbonic anhydrase 13): enables, IDA PMID:14600151; IDA PMID:17314045; IDA PMID:19186056; IDA PMID:19206230; 2 more
- Ca14 (carbonic anhydrase 14): enables, IDA PMID:14660577; IMP PMID:14660577; IEA; IBA; 1 more
- Ca15 (carbonic anhydrase 15): enables, IDA PMID:16083424; IEA; IBA
- Ca2 (carbonic anhydrase 2): enables, IDA PMID:14660577; IMP (occurs in pyramidal neuron) PMID:23881097; IEA; ISS; 2 more
- Ca4 (carbonic anhydrase 4): enables, IDA PMID:14660577; IDA PMID:16083424; IEA; ISS; 2 more
- Ca5a (carbonic anhydrase 5A): enables, IDA PMID:10677517; IDA PMID:14600151; IDA PMID:7929150; EXP PMID:7937950; 3 more
- Ca5b (carbonic anhydrase 5B): enables, IDA PMID:10677517; IEA; IBA; ISO
- Ca7 (carbonic anhydrase 7): enables, IMP (occurs in pyramidal neuron) PMID:23881097; IDA PMID:9692974; IEA; IBA; 1 more
- Ca8 (carbonic anhydrase 8): enables, IEA
- Ptprz1 (protein tyrosine phosphatase receptor type Z, polypeptide 1): enables, IEA

Genes annotated directly: enables, IEA; ISS; IBA; ISO (4):
Ca6 Ca9 Ca1 Ca3

Shown not to apply (1):
- Ca11 (carbonic anhydrase 11): enables, NAS PMID:9878252
